GO0070290 nape specific phospholipase d activity
Mus musculus, miEAA, miRWalk GO mature

microRNAs (3):
- mmu-let-7b-5p
- mmu-miR-15a-5p
- mmu-miR-9-5p
